Organism: Danio rerio
Source: Gene Ontology annotations
Aspect: biological process
Evidence codes: IBA biological aspect of ancestor; ISS sequence or structural similarity

Genes annotated directly (3):
- aamdc (adipogenesis associated, Mth938 domain containing): involved in, IBA
- crebl2 (cAMP responsive element binding protein like 2): involved in, ISS
- carm1 (coactivator associated arginine methyltransferase 1): involved in, ISS

Further genes annotated to more specific terms (1):
- metrnla

GO term: positive regulation of fat cell differentiation
Any process that activates or increases the frequency, rate or extent of adipocyte differentiation.
Identifier: GO:0045600
Synonyms: positive regulation of adipocyte cell differentiation; positive regulation of adipocyte differentiation; up regulation of fat cell differentiation; up-regulation of fat cell differentiation; upregulation of fat cell differentiation
Parent terms: is a positive regulation of cell differentiation; is a regulation of fat cell differentiation
Regulates: positively regulates fat cell differentiation
Child terms with annotated genes: positive regulation of brown fat cell differentiation (1)
